Gene list: CHUK
Species: Homo sapiens
Database: Harmonizome dataset KEA Substrates of Kinases
Description: conserved helix-loop-helix ubiquitous kinase. This gene encodes a member of the serine/threonine protein kinase family. The encoded protein, a component of a cytokine-activated protein complex that is an inhibitor of the essential transcription factor NF-kappa-B complex, phosphorylates sites that trigger the degradation of the inhibitor via the ubiquination pathway, thereby activating the transcription factor. [provided by RefSeq, Jul 2008] (NCBI Entrez Gene Database, 1147)
Link: http://www.ncbi.nlm.nih.gov/gene/1147
Set type: kinase
Association: substrate-kinase associations from low-throughput or high-throughput phosphoproteomics data
Measurement: association by data aggregation

Genes (31):
ESR1, RELA, TRAF4, PIAS1, CREBBP, REL, NFKBIB, ARRB2, FOXO3, ARRB1, IRS1, CHEK1, NCOR1, NFKBIA, MAP3K14, CTNNB1, NCOR2, RELB, TAX1BP1, NCOA3, CCND1, BBC3, PRKCQ, NFKB1, H3-3B,
IKBKB, NOTCH3, CUL1, NFKB2, FOXA2, EIF2AK2
